GO term: fluoride export across plasma membrane
Species: Saccharomyces cerevisiae S288C
Database: Gene Ontology annotations
Description: The directed movement of fluoride ions from inside of a cell, across the plasma membrane and into the extracellular region.
Identifier: GO:0140116
Parent terms: is a export across plasma membrane; is a fluoride transmembrane transport
Aspect: biological process
Evidence codes: IBA biological aspect of ancestor

Genes annotated directly (2):
- FEX2 (fluoride transporter): involved in, IBA
- FEX1 (fluoride transporter): involved in, IBA
